Hemostatic factors and hematological phenotypes
Homo sapiens, Harmonizome dataset GWAS Catalog SNP-Phenotype Associations

disease cluster belonging to disease group hematological (Genetic Association Database)

Link: https://www.ebi.ac.uk/gwas/search?query=Hemostatic factors and hematological phenotypes
Set type: phenotype
Association: gene-phenotype associations by manual GWAS curation
Measurement: genetic association by data aggregation from genome-wide association and other genetic association studies

Genes (11):
F5, OR9G1, MDGA2, PROCR, NEGR1, MEAF6, MYH15, LINC01182, PCGF3, LOC644919, CD82
